Transcription factor: ZBTB42 (zinc finger and BTB domain containing 42)
Species: Homo sapiens
Database: ChEA3 tissue library, innate immunity
Content: genes co-expressed with the factor in samples of this tissue

Co-expressed genes (300):
RIPK1, PML, SOCS1, GPR132, SHFL, ARID5A, IL27, RNF19B, DHX58, TDRD7, RELA, BATF2, ACOX3, NECTIN2, RTP4, IL15RA, TRIP10, TICAM1, OASL, SLC25A28, TNFSF9, RIGI, STAT5A, PARP12, ATP10A,
TRAF1, IFI44, HES4, ISG20, SLCO3A1, CGAS, SSTR2, HELZ2, NOD1, SPSB1, SLAMF7, PDGFRL, APOL2, NEURL3, PANX1, OGFR, TRADD, STX5, APOL1, PHF11, HERC6, IL15, TRIM26, CTNNBL1, RHCG,
ITPKC, DUSP2, ACOD1, MASTL, N4BP2L1, PTGES3P1, CCL4, TRIM25, TNFAIP8, LACTB, OSR2, ANO7L1, IL10, RND1, ADPRS, TMEM63B, STAT4, VPS9D1, IL7, ICAM1, PTGIR, CDC42EP2, DNAAF1, CCDC9, ABTB2,
GCH1, CD40, TJP2, DYRK3, CMPK2, NFKB2, MX2, C11orf96, CNP, PI4K2B, CD274, NIPAL4, RDH14, TMEM106A, UBE2Z, NOCT, GTF2B, TMEM62, IFIH1, ADA, ELK1, TMPRSS13, EHD1, CCL4L2, MAMLD1,
ZNFX1, BAG1, BCL2A1, LIMS2, CLCF1, FFAR3, BLZF1, TRAF3IP2, DYNLT1, NAPA, IL10RA, ZNF277, PTX3, TENT2, HDX, CR1L, TNIP3, IL1RN, IFI35, NCOA7, MOV10, ETV7, BCL3, HLX, SOCS3,
HERC5, TMEM217, TNFAIP3, ZC3HAV1, SMIM3, SCN1B, DDX60L, NKX3-1, LRRC32, TNIP1, IL1R1, SLAMF1, WBP4, RNF31, GBP2, HAPLN3, ZNRF2, HESX1, CFAP99, PRDM8, SOD2, CCRL2, ISG15, ADIRF, BLVRA,
LITAF, GGN, TEC, RSAD2, LCP2, ANKLE2, TSPAN33, SAV1, MEFV, RIN2, MFHAS1, KLF9, FPGS, MMAA, ARL5B, RBBP8, GNRH2, HCG4P11, TMEM140, ELOVL7, DNAJB6, DCP1A, PLEKHN1, PRPF3, SNN,
PGM5, PARP10, MAP3K8, SP140L, RBCK1, TNFAIP2, IFIT5, MGAM, GCNT4, BLACE, CYRIA, IFIT3, STIMATE-MUSTN1, TTC38, ZC3H12A, ADORA2A, APOL6, SQOR, CCL3, GBP1P1, ELL, UNC93B1, B4GALT5, SBNO2, PELI1,
TRMT44, N4BP1, TP53INP2, CASP7, CCL3L3, HCAR2, PRXL2C, IL4R, CCL5, CCDC71L, PERM1, PIM3, PTPN1, TMEM185B, HIVEP2, CCNJ, GMEB2, RNF122, CEBPD, OXTR, SPHK1, PPP3CC, CYP7B1, IL6, CYP21A2,
EPSTI1, GTPBP1, RP11-234B24.6, TICAM2, USP18, CDCA4, KLF5, RHOU, HLA-F, CHMP4B, MRPS24, RP5-966M1.6, ATXN7L1, MOB3C, NANS, STIMATE, AANAT, HPN, PNPT1, ITIH4, SPTBN5, RPS6KC1, CFLAR, RTCB, TMEM54,
SMAD7, DRAM1, SDC4, RP11-465B22.3, ABI1, MUC1, SPINDOC, BCL2L1, KMO, NDST2, LRRC3, MICALL1, C2orf76, SLC41A2, PFKFB3, ANTXR2, ANGPTL4, STRIP2, CMTR1, RUNX3, CASP5, RP11-726G1.1, UBE2S, CAPSL, FUT4,
DDX60, CHST7, INSIG1, CASP10, MGAT2, FBXL8, WI2-1896O14.1, CTD-3088G3.8, RAD9A, RILP, PNRC1, TGM7, TRIM5, ELF4, LDAF1, TRIM21, FAM186B, SERPINB1, PARP14, RIPOR3, PLSCR1, PRLR, CDK9, SMCO4, FOXF1
